Organism: Rattus norvegicus
Source: Rat Genome Database, Mammalian Phenotype annotations

Genes whose perturbation gives this phenotype (1):
- Cdkn1b (cyclin-dependent kinase inhibitor 1B): PMID:30893315

Phenotype: increased mammary gland epithelial cell proliferation
increase in the expansion rate of the cells of the mammary gland epithelium by cell division
Identifier: MP:0010173
Parent terms: is a increased cell proliferation; is a abnormal mammary gland epithelium physiology
